Gene set: PC(20:2(11Z,14Z)/14:0)
Species: Homo sapiens
Database: Harmonizome dataset HMDB Metabolites of Enzymes
Link: http://www.hmdb.ca/metabolites/HMDB08328
Set type: metabolite
Association: protein-metabolite associations by manual literature curation
Measurement: association by literature curation

Genes (77):
ABCB4 APOA5 ARFGAP1 ATP10A ATP10B ATP10D ATP11A ATP11B ATP11C ATP8A1 ATP8A2 ATP8B1 ATP8B2 ATP8B3 ATP8B4 ATP9A BDH1 CEPT1 CHKA CHPT1 CLC LCAT LPCAT1 LPCAT2 LPCAT3
LRAT LYPLA1 LYPLA2 MOGAT2 PCTP PCYT1A PCYT1B PEBP1 PEBP4 PEMT PITPNA PITPNB PITPNM1 PITPNM2 PITPNM3 PLA2G10 PLA2G12A PLA2G12B PLA2G15 PLA2G1B PLA2G2A PLA2G2C PLA2G2D PLA2G2E PLA2G2F
PLA2G3 PLA2G4A PLA2G4B PLA2G4C PLA2G4D PLA2G4E PLA2G4F PLA2G5 PLA2G6 PLB1 PLCD3 PLD1 PLD2 PLD3 PLD4 PLD6 PLSCR1 PLSCR2 PLSCR3 PLSCR4 PLSCR5 PLTP PNPLA6 PTDSS1 SCGB1A1
SGMS1 SGMS2
